Organism: Gallus gallus
Source: miRDB v6.0
Method: targets predicted by MirTarget, scored from 50 to 100; a score above 80 is most likely real

Predicted targets, score 80 to 90 (31):
- OAF (out at first homolog)
- PDGFC (platelet derived growth factor C)
- NUDT9 (nudix hydrolase 9)
- CCDC88A (coiled-coil domain containing 88A)
- WASF3 (WASP family member 3)
- ARHGEF26 (Rho guanine nucleotide exchange factor 26)
- ICOSLG (inducible T-cell costimulator ligand)
- COL8A2 (collagen type VIII alpha 2 chain)
- SP3 (Sp3 transcription factor)
- VLDLR (very low density lipoprotein receptor)
- LOC107053163 (uncharacterized LOC107053163)
- CDH20 (cadherin 20, type 2)
- EPHA7 (EPH receptor A7)
- GIGYF2 (GRB10 interacting GYF protein 2)
- CCDC6 (coiled-coil domain containing 6)
- CLMN (calmin)
- BAZ2B (bromodomain adjacent to zinc finger domain 2B)
- DCLRE1C (DNA cross-link repair 1C)
- SLC12A7 (solute carrier family 12 member 7)
- TSPAN17 (tetraspanin 17)
- MTFR1 (mitochondrial fission regulator 1)
- B4GALT6 (beta-1,4-galactosyltransferase 6)
- MIS18BP1 (MIS18 binding protein 1)
- FNBP1L (formin binding protein 1 like)
- IGDCC3 (immunoglobulin superfamily DCC subclass member 3)
- BFAR (bifunctional apoptosis regulator)
- ZBTB18 (zinc finger and BTB domain containing 18)
- NF2 (neurofibromin 2)
- COL22A1 (collagen type XXII alpha 1 chain)
- NT5M (5',3'-nucleotidase, mitochondrial)
- SCUBE1 (signal peptide, CUB domain and EGF like domain containing 1)

Predicted targets, score 90 to 100 (11):
TSLIG3A, STOML3, NUFIP2, GLCCI1, SRSF5, DLEC1, SEC14L1, CD82, USP31, HTR1B, LRRC47

Transcript models since retired from RefSeq, score 80 or more (9):
XM_015282720, XM_015281390, XM_015290719, XM_015285688, XM_015297278, XM_015297413, XM_004941554, XM_015290229, XM_015276510

microRNA: gga-miR-6703-3p
